Gene set: LS-411N
Species: Homo sapiens
Database: Harmonizome dataset Sanger Dependency Map Cancer Cell Line Proteomics
Description: cell line derived from Colorectal Carcinoma Tumour (Cell Model Passports, SIDM00660)
Link: https://cellmodelpassports.sanger.ac.uk/passports/SIDM00660
Set type: cell line
Association: gene-cell line associations by differential expression of genes across cell lines
Measurement: protein expression by mass spectrometry

Higher abundance (99):
SLITRK4, DKC1, ALDH3A2, HSPA9, CAT, LOC105371061, RBM27, CIC, LSM6, RDX, CPT2, FAM162A, OSBP, HINT2, TRUB1, PPA2, STK39, ALDH2, HNRNPAB, EPB41L2, TSPAN3, TST, PLEKHA4, ZCCHC8, PRTFDC1,
SRRM1, BPIFB1, TIMCC, SYNCRIP, SUPV3L1, C1orf174, MGAT5, WBP11, MARS2, SIRAL1, SSX8P, EEPD1, ABHD11, ARF5, VWA8, LYZ, ACBD5, GPT2, MUC16, ACADSB, PEX5, VPS26A, MDH2, DHRS4, GOT1,
TSC22D1, TESC, FERMT1, MSRB2, AGR2, GGCT, ASNS, PDCD6, GMDS, BACC1, CDC40, ANXA4, PCBD1, PPP1R1B, PTER, SNRPD3, THNSL1, CEMIP, API5, SPR, LSM4, TTC19, DDX3Y, BDH1, AVL9,
SNU13, NSUN2, TXNDC12, SLC12A2, DIS3, CYCS, PDZD11, ISOC1, SERPINB1, ZGPAT, NT5DC3, HSPD1, FASTKD4, PSPH, SH3BGRL2, GSTT1, QTRT1, EPHB4, RAB30, ENDOG, DDAH1, DHRS7B, HSPE1, WNT9A

Lower abundance (98):
CSNK1D, TJAP1, IKBKB, CDKN2C, WDR91, HOMER1, IKBIP, HLA-A, RNF114, RIPK2, UBE2J1, PACS1, TCTN3, CDKAL1, PPP2R5E, SAFB, ARHGAP35, RHOXF1, OSBPL5, SMC6, AMFR, POC1B, HRAS, RWDD4, ELMO2,
GCC1, NCAPH2, GALNT3, COL1A2, ZMYND11, ULBP2, CNPY4, RAB3GAP2, PTK7, NCALD, ANKS6, LRIF1, ICAM3, PPT2, ARHGAP21, PDZK1IP1, PRKAR1A, MCDR3, SCARF2, EIF4G3, HNRNPDL, ASCL3, ABCC6, HSPH1, CEP170,
TMPRSS4, ZNF346, CDH2, TENM3, ORC3, FHOD1, SARS2, SDE2, TMEM160, AAK1, LGALS1, LOC101929615, ADAM17, ATXN7L3B, ARR3, HNRNPD, NRM, XYLT2, LRRC8A, C2CD2, ACBD6, HNRNPA3, MAFK, APOL2, TAB2,
HEMK2, TFAP2C, TMX3, CDK2AP1, SNX8, MAN1B1, TCF12, APBB1IP, SPNS1, BPTF, DDA1, UBN1, RNF149, GTF2H1, EYA3, RAD50, URB2, PDLIM2, MTF2, BARD1, ATP6AP2, CTHRC1, RNF181
